Organism: Homo sapiens
Source: Harmonizome dataset Klijn et al., Nat. Biotechnol., 2015 Cell Line Gene Mutation Profiles
Set type: cell line
Association: gene-cell line associations by mutation of gene in cell line
Measurement: single nucleotide polymorphism by microarray

Genes (381):
ABCA8, ABCB4, ACAT1, ACOT9, ADAMTS9, ADCY1, ADCY7, ADGRD1, ADGRL3, ADRA2A, AFF4, AGO3, AKAP1, AKR1C3, ALDH5A1, ALPI, ALPL, AMOT, ANGPTL4, ANKRD1, ANXA6, ARFGEF3, ARHGAP21, ARHGAP24, ARHGAP25,
ARHGAP39, ARPIN, ARPIN-AP3S2, ARSB, ARSL, ASL, ATF6, ATMIN, ATP2A3, ATP2B1, ATP6V1H, ATP8B3, ATPAF1, ATXN1L, ATXN7L3, BBX, BCAS2, BCORL1, BEND4, BIRC6, BLTP1, BORCS8-MEF2B, BRAF, BRK1, BRSK2,
BTRC, C2CD3, C3orf52, CAPRIN2, CASKIN2, CATSPER1, CCM2, CCNH, CDAN1, CDCA4, CDH8, CDK13, CDK14, CDK9, CDKL2, CDYL, CENPL, CEP162, CEP250, CEP97, CERS6, CERT1, CGNL1, CHD3, CHRND,
CILK1, CLCN5, CLDN11, CLDN3, CMTM4, CNNM3, CNOT8, CNTN1, COBL, COL1A1, CPAP, CREB5, CREBBP, CRYBG3, CSAD, CTNND2, CTU1, CUL1, CYBB, CYP26B1, DDHD1, DENND5B, DHTKD1, DIP2C, DMBX1,
DNMBP, DOCK7, DRD2, DRG1, DSC2, DSTYK, DYNC1H1, EIF3M, ENPP1, EPHA8, EXOC6, EYA4, FAM131B, FANCE, FASTKD4, FBXO17, FBXO41, FCSK, FEM1C, FLT4, FMNL1, FMNL2, FRYL, FYCO1, GABPB2,
GABRB3, GAD1, GDPD5, GLI2, GNL1, GOLGB1, GPC4, GRIN2D, GSR, GXYLT1, HAUS4, HEXB, HIP1R, HIVEP2, HMGCL, HNRNPH1, HOXA10, HOXA6, HOXB2, HSF1, HSPA13, HSPB3, HUWE1, IFNAR1, IL17RB,
INPP5E, INTS6L, IRS1, IRX3, ITPRID2, KCNH1, KCNH2, KDM6A, KIAA0753, KIAA1217, KIF5A, KLHL11, KMT5B, KPNA1, KRT3, KRTCAP2, LAMA2, LARP7, LFNG, LRRC41, LRRC57, LTBP1, MADD, MAGI3, MAP3K10,
MAP3K11, MAP3K7CL, MAP4K2, MARS1, MCM4, MCM9, MDH2, MED29, MEF2B, MEIS1, MFN2, MKI67, MLLT6, MPHOSPH9, MRC2, MSH5, MTFR2, MTHFR, MXRA8, MYH14, MYO1E, MZF1, N4BP1, N4BP2L2, NCAPH,
NCOA2, NDRG4, NEK4, NFX1, NGLY1, NID2, NIN, NLK, NOP2, NOSTRIN, NOTCH1, NPBWR1, NPY, NR6A1, NUP107, NUP210, NUP93, OPLAH, PANK4, PARN, PCCB, PCDH8, PCGF3, PDCD2L, PDE3B,
PDLIM3, PDX1, PDZD7, PEG10, PHLDB3, PI4KA, PJA1, PLA2G4A, PLCG1, PLEC, PLEKHA5, PLEKHG4B, PLEKHH2, PLXND1, PMEL, POGLUT2, POLG, POLL, POP1, PRICKLE4, PRKAR1A, PRKAR2A, PRKAR2B, PROC, PRR14L,
PRRT4, PTPN4, PTPRR, PUF60, PUM1, PXDN, RAMP2, RAP2B, RBBP6, RBM20, RBM27, RBM47, RBM5, RELL1, RGS9, RHBDL1, RNF166, RSBN1L, RSPH1, RSU1, RTL5, RUNX2, SART3, SATB1, SAV1,
SCNN1D, SDK1, SEC23A, SEC31B, SEMA5B, SETD7, SF1, SFSWAP, SH3BGRL, SH3GLB2, SIPA1L2, SLC12A3, SLC26A11, SLC30A5, SLC35A1, SLC38A4, SLC39A4, SLC44A3, SLC67A1-AS, SLC8A1, SLIT2, SLITRK5, SNX2, SNX30, SORBS1,
SPAG5, SPAST, SRD5A1, SRGAP3, SRP68, STRIP2, SV2A, SYNRG, SYT12, TANC1, TANC2, TAOK2, TBC1D2, TBC1D4, TBKBP1, TENT4A, TFAP4, TGFBR3, THOC2, THRAP3, TIPARP, TMCO4, TMEM184A, TMEM44, TMF1,
TMUB1, TOR1AIP1, TP53, TRAPPC12, TRAPPC3, TRERF1, TRIM16, TRIM23, TRIO, TRIP4, TRMT9B, TSC2, TSLIG1, TSTD1, TTBK2, TTLL4, UBR1, UBXN11, UNC13A, UPF1, USP2, USP9X, UTP20, UVRAG, VEGFC,
VLDLR, WBP4, WDFY3, WDR33, WDR90, WNT5A, ZC3H13, ZC3H6, ZEB1, ZFHX2, ZFHX3, ZFPM2, ZFYVE1, ZFYVE19, ZFYVE9, ZGRF1, ZHX2, ZMAT1, ZMAT2, ZMIZ1, ZMYM3, ZMYND10, ZNF16, ZNF217, ZNF268,
ZNF318, ZNF462, ZNF583, ZNF843, ZSWIM8, ZW10

Set: NCI-H1651
disease: adenocarcinoma; non-small cell lung cancer (Cell Line Ontology, CLO_0008008)
